Organism: Rattus norvegicus
Source: Gene Ontology annotations
Aspect: cellular component
Evidence codes: ISO sequence orthology; ISS sequence or structural similarity

Genes annotated directly (3):
- Lamp1: located in, ISO
- Mpeg1 (macrophage expressed 1): is active in, ISS; ISO
- Slc48a1 (solute carrier family 48 member 1): is active in, ISO

GO term: phagolysosome membrane
The lipid bilayer surrounding a phagolysosome.
Identifier: GO:0061474
Parent terms: is a lysosomal membrane; is a phagocytic vesicle membrane; part of phagolysosome
